# GO0006886 intracellular protein transport

Organism: Rattus norvegicus
Source: miEAA, miRWalk GO mature

microRNAs (8):
rno-miR-497-5p, rno-miR-24-3p, rno-miR-29a-3p, rno-miR-30a-5p, rno-miR-298-5p, rno-miR-290, rno-miR-29c-3p, rno-miR-29b-3p
